# increased height of the dorsal-ventral axis

Organism: Xenopus tropicalis
Source: Xenbase phenotype annotations

An increase in the height of the dorsal-ventral axis.

Genes whose perturbation gives this phenotype (1):
- trabd2a (TraB domain containing 2A): morpholino injection PMID:22726442

Identifier: XPO:0103440
Synonyms: higher dorsal-ventral axis
